Organism: Rattus norvegicus
Source: Alliance of Genome Resources disease annotations
Evidence codes: IEA electronic annotation; IEP expression pattern

Associated genes (2):
- Ccn2 (cellular communication network factor 2): marker, IEP PMID:19112094
- Mbl2 (mannose binding lectin 2): implicated via orthology, IEA based on MBL2 (Hsa)

Disease: aortic valve insufficiency
An aortic valve disease that is characterized by leaking of the aortic valve of the heart causes blood to flow in the reverse direction during ventricular diastole, from the aorta into the left ventricle.
Identifier: DOID:57
Synonyms: aortic incompetence; aortic insufficiency; Aortic Regurgitation; Aortic Valve Incompetence; aortic valve regurgitation; Corrigan's disease
Parent terms: is a aortic valve disease
